Gene list: PMC10224255-12987 2023 Article 437.nxml--Pathways Up
Species: Homo sapiens
Database: Enrichr library Rummagene signatures
Study: PMC10224255
Set type: gene sets mined from supplementary tables of open-access papers
Resource: https://rummagene.com/

Labelled up (34):
CDK1, MCM2, PCNA, CDC20, SMC1B, CCNB1, SKP2, CDC6, CDC25C, PKMYT1, CDKN1C, MCM4, MCM7, PTTG2, DBF4, BUB1B, MCM5, BUB1, CCNA2, CDC7, PTTG1, CCNB2, E2F2, PTTG3P, MCM3,
MCM6, MAD2L1, CDC45, CCNE1, CHEK2, ORC1, PLK1, CHEK1, ESPL1
